nuclear matrix (GO:0016363)
Rattus norvegicus, miEAA, GO Annotations indirect mature

microRNAs (6):
rno-miR-34a-5p, rno-miR-30c-5p, rno-miR-182, rno-miR-181a-5p, rno-miR-30b-5p, rno-miR-30a-5p
